Organism: Nakaseomyces glabratus CBS 138
Source: Gene Ontology annotations
Aspect: cellular component
Evidence codes: IEA electronic annotation

Genes annotated directly (1):
- CAGL0D03080g: part of, IEA

GO term: nuclear origin of replication recognition complex
A multisubunit complex that is located at the replication origins of a chromosome in the nucleus.
Identifier: GO:0005664
Synonyms: eukaryotic ORC; nuclear ORC
Parent terms: is a origin recognition complex; is a nuclear protein-containing complex; part of nuclear chromosome
